Organism: Homo sapiens
Source: MSigDB 2026.2.Hs, Human Phenotype Ontology

Members (9):
RFX5, ALB, CIITA, RFXANK, CFP, B2M, FTH1, RFXAP, TF

Set: HP_ABNORMAL_CIRCULATING_BETA_GLOBULIN_CONCENTRATION
Abnormal circulating beta globulin concentration. Any deviation from the normal concentration of beta globulin in the blood circulation. []
Exact source: HP:0025465
